microRNA set: SREK1
Species: Homo sapiens
Database: miEAA, NPInter mature

microRNAs (42):
hsa-miR-1224-3p, hsa-miR-124-3p, hsa-miR-128-3p, hsa-miR-1298-5p, hsa-miR-140-3p, hsa-miR-144-3p, hsa-miR-154-3p, hsa-miR-216a-3p, hsa-miR-218-1-3p, hsa-miR-219a-1-3p, hsa-miR-25-3p, hsa-miR-320a-3p, hsa-miR-320b, hsa-miR-320c, hsa-miR-320d, hsa-miR-33a-3p, hsa-miR-33b-3p, hsa-miR-361-3p, hsa-miR-363-5p, hsa-miR-367-3p, hsa-miR-3681-3p, hsa-miR-369-3p, hsa-miR-374c-5p, hsa-miR-376c-3p, hsa-miR-382-5p,
hsa-miR-409-5p, hsa-miR-4429, hsa-miR-4458, hsa-miR-4500, hsa-miR-4782-3p, hsa-miR-487a-3p, hsa-miR-488-3p, hsa-miR-501-3p, hsa-miR-502-3p, hsa-miR-532-3p, hsa-miR-655-3p, hsa-miR-670-5p, hsa-miR-6766-3p, hsa-miR-6835-3p, hsa-miR-92a-1-5p, hsa-miR-92b-3p, hsa-miR-98-5p
